Organism: Homo sapiens
Source: GenCC gene-disease validity submissions

Genes (1):
- POLR3B (RNA polymerase III subunit B): definitive (autosomal dominant, ClinGen) PMID:33417887 PMID:34666706; definitive (autosomal recessive, ClinGen) PMID:22036171 PMID:22036172

Disease: POLR3B-related disorder
Identifier: MONDO:0700277
